# oxidoreductase activity, acting on a sulfur group of donors, disulfide as acceptor

Organism: Gallus gallus
Source: Gene Ontology annotations
Aspect: molecular function
Evidence codes: IBA biological aspect of ancestor; IEA electronic annotation

Catalysis of an oxidation-reduction (redox) reaction in which a sulfur-containing group acts as a hydrogen or electron donor and reduces disulfide.

Genes annotated directly (3):
- DNAJC10 (DnaJ heat shock protein family (Hsp40) member C10): enables, IBA; IEA
- IFI30 (IFI30, lysosomal thiol reductase): enables, IEA
- MSRB3 (methionine sulfoxide reductase B3): enables, IEA

Further genes annotated to more specific terms (5):
- CLIC3 (chloride intracellular channel 3)
- LOC101749201 (peptide methionine sulfoxide reductase MsrA-like)
- MSRA (methionine sulfoxide reductase A)
- MSRB1 (methionine sulfoxide reductase B1)
- TXNDC12 (thioredoxin domain containing 12)

Identifier: GO:0016671
Synonyms: oxidoreductase activity, acting on sulphur group of donors, disulphide as acceptor
Parent terms: is a oxidoreductase activity, acting on a sulfur group of donors
Child terms with annotated genes: peptide-methionine (S)-S-oxide reductase activity (2); protein-disulfide reductase (glutathione) activity (3); peptide-methionine (R)-S-oxide reductase activity (2); L-methionine (S)-S-oxide reductase activity (1); L-methionine (R)-S-oxide reductase activity (2)
